Organism: Homo sapiens
Source: ChEA3 tissue library, fibroblast
Content: genes co-expressed with the factor in samples of this tissue

Co-expressed genes (300):
MBD6, ARHGAP44, PPP1R13L, BP-21201H5.1, RBM34, CEP112, AL049794.1, KMT5AP1, MARCHF2, GGA1, AC011380.8, FGD2, DPEP1, RP11-804M7.1, FER1L4, DNAJC5B, MATN4, IDO2, SPAAR, RPL23AP15, UQCRHL, CLDN18, NPM1P41, NPM1P27, TXNDC11,
EIF4A1P5, GFRAL, HSP90AA2P, ZNF273, THUMPD1P1, RP5-859M6.1, GPRC5C, CTD-2054N24.1, AFG3L1P, AQP6, ZFP91-CNTF, RP11-364B6.2, RPL14P3, BHMT, AP005901.1, RP5-1100H13.3, FAM220A, SCTR, IGHVII-44-3, ELAVL1, TP53AIP1, RP11-274B21.12, LETM1P2, FKRP, KIAA2012,
ICAM4, AC136289.1, PLPP2, SIDT2, NEDD9, RP11-325P15.1, RP11-32B5.1, RP11-456J20.1, HSPA8P18, HNRNPA1L3, ZNF969P, CEP72, SH3BP5, GTPBP3, VDAC1P5, SLC25A33, SLC4A1, ZNF726, HNRNPA3P14, TBXA2R, SEPTIN7P3, RPL5P12, H2BC5, DDX27, SLC35E3,
CHMP4B, NT5C3AP1, NPM1P22, DPF1, TTL, KRI1, HNRNPA3P6, TMEM232, RP11-260N14.1, CBX3P1, PPIAP26, TPM3P8, RPL21P108, HSPA8P9, RPL23AP2, YBX3P1, RPS3AP49, CNN2P7, RP3-347M6.2, CHMP4BP1, CLASRP, CAP1P2, CCNQP2, RP11-312J18.5, RP3-401D24.1,
RP11-300D11.3, H2BP2, LAT, PHF20, AURKB, CERS5, RP11-472E5.3, NPIPB4, LDHAP5, AC083873.4, AC002069.5, RTEL1, IBA57, NOP56P3, H1-2, RP11-144L1.8, RPSAP76, RP11-112J1.3, CACNG8, RP11-574M7.2, OR5B12, H1-4, RP11-365H23.1, VDAC1P8, MTND2P12,
DGKZP1, DPPA4, HMGB3P9, RP11-671E7.1, LIG1, OXA1L, RP11-84H6.1, ELOCP32, CFAP251, AC010522.1, EEF1A1P13, RASGRP3, STAG3L5P, RP11-37J13.1, LSM14B, MYO19, UCKL1, FEM1A, H2BC13, RP11-757O6.6, RPS3AP52, CCT5P1, CROCCP5, TRIM36, PKMP1,
KIF6, GOLGA8UP, H3C8, NDUFB4P1, OR7E87P, C17orf75, NPM1P29, H2BP6, MIER2, NPM1P31, CTB-50L17.10, RP11-453D16.1, AC010492.2, CICP19, MUC21, UBE2SP1, FAM220BP, EIF4BP5, OGDH, ANKS4B, SLC37A2, RP11-820K3.2, OR2V2, RP1-49C23.1, ATF6,
RPS4XP6, UPF3AP1, ZNF544, SYAP1, MPPED2, RPS2P35, SETP21, HNRNPA1P32, CASP16P, WDR74, BNIP3P28, SAPCD2P2, AC026348.1, RP11-637O19.3, MCF2L, ZNF493, HNRNPA1P71, BRD9, RP11-516A11.1, CBX1P4, RPL27A, RP11-24M17.5, KRT8P37, RP11-7D5.2, DBP,
H1-5, FILIP1, LDHAP7, ST13P3, MOK, CTD-2347I17.1, XRCC6P4, TEN1, EVPLL, LAMTOR5, AC126365.1, SLC25A45, RP11-506K19.1, INCENP, SKA2P1, PKMP5, RP11-166B2.1, RP11-510I21.1, A1BG, TOP1, SAFB2, TTC17, C1QL4, RBM39, FDPSP8,
SYT12, PGAM1P12, ZNF331, ERP29P1, EIF2S3B, RP11-335F8.2, MAP4K1, GS1-44D20.1, SYTL1, RP5-1053E7.3, SPIB, CFL1P3, EIF3C, RP1-34B20.21, SPC24, RP11-153M3.1, RP11-21I4.2, EIF4A2P4, RP11-193H5.2, H2BC8, RBBP8NL, LINC00265-3P, RRP7BP, NUCLEOLINP2, HNRNPA1P22,
XRCC6P2, GRAMD1B, KCNE1, RPS6P25, PBX2P1, NKAP, GDI2P1, AC092933.4, CBX3P5, SLX9P1, PPIAP31, DDX39A, RP11-603J24.7, GLB1L3, RP1-292B18.1, RP1-212G6.4, CTC-398G3.6, AC002310.17, SEBOX, SC22CB-1E7.1, XXBAC-BPG111L9.8, DIDO1, ZNF849P, CCT5P2, AC010646.3,
UBAP2, RPL13P, CHD6, NPM1P46, EIF4HP1, FTH1P21, CALM2P3, RP11-325P15.2, PNLIPRP1, MIX23P1, RP11-281J9.1, RP11-297L17.6, SNRNP70, HNRNPA1P57, RP11-119H12.4, CTC-527H23.1, SKINT1L, HNRNPA1P35, PRPF3, RP11-140L24.4, NHP2P2, RP11-330H6.5, H2BC15, PSMC1P10, URI1

Transcription factor: RBPJL (recombination signal binding protein for immunoglobulin kappa J region like)
